Organism: Mus musculus
Source: miEAA, GO Annotations indirect mature

microRNAs (3):
mmu-miR-883b-5p, mmu-miR-129-5p, mmu-miR-124-3p

microRNA set: regulation of protein depolymerization (GO:1901879)
